Cm1, Heart
Homo sapiens, singleCellBase

Papers: Cell atlas of the foetal Human heart and implications for autoimmune-mediated congenital heart block
Tissue: Heart

Markers, PMID 31589297 (6):
TTN, MYH7, TNNT2, PLN, MYL7, TNNI3
